# Antigen Presentation: Folding, assembly and peptide loading of class I MHC

Organism: Rattus norvegicus
Source: Reactome, Enrichment Map gene sets
Note: members projected from human orthologs

Genes (38):
Tapbp, Hspa5, Sec24b, Calr, RT1-M1-5, Canx, Rt1-ec3, Tap1, Sec23a, RT1-A-ps, RT1-CE2, Sec24a, RT1-M10-ps5, Tap2, RT1-M5, Pdia3, RT1-M1-4, RT1-M2, RT1-O1l1, AABR07044308.1, Sec24c, RT1-S3, ENSRNOG00000064836, RT1-CE16, H2-m10.6l,
RT1-M1-2, B2m, RT1-CE14, RT1-CE10, RT1-N3, RT1-M3-1, RT1-M10-ps1, Sec31a, Sar1b, RT1-CE1, Sec13, Sec24d, Erap1

Identifier: R-RNO-983170.1
